Organism: Homo sapiens
Source: Gene Ontology annotations
Aspect: molecular function
Evidence codes: IBA biological aspect of ancestor; IDA direct assay; IEA electronic annotation; ISS sequence or structural similarity

Genes annotated directly (1):
- PGD: enables, IDA PMID:23153533; IDA PMID:3965621; IEA; ISS; 1 more

GO term: phosphogluconate dehydrogenase (decarboxylating) activity
Catalysis of the reaction: 6-phospho-D-gluconate + NADP+ = D-ribulose 5-phosphate + CO2 + NADPH + H+.
Identifier: GO:0004616
Parent terms: is a oxidoreductase activity, acting on the CH-OH group of donors, NAD or NADP as acceptor
